Gene set: ZNF746 human tf ARCHS4 coexpression
Species: Homo sapiens
Database: Enrichr library ARCHS4 TFs Coexp
Set type: genes whose expression correlates most with the named gene across public RNA-seq samples
Resource: http://amp.pharm.mssm.edu/archs4

Genes (299):
FFAR2, TGFB1, AKNA, MBOAT7, IL17RA, SBNO2, EFHD2, P2RY13, KIR2DL1, ZNF646, ARHGEF2, PIK3R5, LILRA6, RP11-120K18.3, RPL11P5, FCGR3B, PILRA, SLC12A9, SECTM1, LSP1, NODAL, CCR3, OGFR, COPS9, FRAT2,
RP11-463O9.1, PABPC3, SMAP2, HCK, FGD3, TLR1, ARAP1, RP11-206L10.2, KMT2D, RAB24, RNASET2, RPL3P6, RNF4, LILRA1, ADGRE2, MIDN, ITGAM, ALOX5, RPL7AP73, HLA-E, LRRC25, LRP10, IL2RB, MASP2, TLE3,
KMT2B, NCF4, AQP9, NDOR1, STK40, CSNK1G2, SLC6A6, JAML, AC093826.1, CTDSP1, BIN2, RELT, STAT5B, SIGLEC14, TRAPPC14, YPEL3, PBX2, DOK3, CLEC7A, TNFRSF1B, FRAT1, ARRDC2, FPR1, ARHGAP27, CTB-79E8.3,
DENND3, IMPDH1, OR52K3P, RPL38, MED25, STK10, RASGRP4, ACTR3, CEBPB, RP11-34P13.15, RP11-305M3.2, CEACAM3, RBM38, MYCBP, MNDA, KDM2A, GPSM3, RPL27AP8, WIPF1, AC018755.18, GAB2, RPL12P16, BCL6, ANKS3, BRD7,
SIPA1, NCF1, MOB3A, AMY2B, RARA, TMEM229B, ADGRE5, RAB43, AC131263.1, ADGRG3, GRK6, RP11-488C13.1, HCLS1, LILRB3, ULK1, NADK, TREML3P, WDTC1, CD300LB, KIR3DL1, PLEKHM1, MCL1, PRKCD, FGR, NTNG2,
RPS7P8, LITAF, RASSF5, RNF149, PACS1, LNX2, RPS6P22, NBEAL2, MR1, LYN, TCIRG1, ZDHHC18, ITGB2, MTRES1, SLC45A4, MMP25, ACTR3B, CCDC88B, TYROBP, MYO9B, MXD1, VASP, ARRB2, EHBP1L1, ABTB1,
MYO1F, ADGRE3, WAS, PPP1R18, ATG16L2, PREX1, HLA-B, ZBTB7B, GRK2, CSK, MAP3K3, RNF126, PSTPIP1, NLRP1, SETD1B, BP-2171C21.6, LILRB2, PROK2, MSRB1, LRCH4, CHST15, VSIR, DYSF, ARHGAP9, SMARCD1,
NOD2, FAM157A, ARHGAP30, CLIC1P1, PPM1M, KLF13, SHKBP1, SIGLEC9, AMY1A, HSPD1P6, CSF2RB, RPL10P1, GMIP, SPN, BRD4, KDM6B, AC073065.3, ITGAX, OSCAR, RNPEPL1, ZYX, RASSF2, C19orf38, SH3BP1, NCF1C,
DHX34, RPL35P4, FMNL1, RPS15, SPI1, RP1-159A19.3, LILRA2, PANK4, CTD-2031P19.4, TMEM200B, ADAM8, RNF166, AC091304.1, PIK3CD, TRAPPC10, PTAFR, RP3-486D24.1, TSC22D4, CSF3R, NCF1B, FBRS, TLR2, IL18R1, CYTH4, ARAP3,
SSH2, R3HDM4, CHCHD2P6, ICAM3, NCF2, LIMD2, ARHGEF1, IGF2R, GLT1D1, RPSAP11, TLR8, CH17-5A7.1, ARPC1B, ABCA7, ARHGAP45, RPL41P5, CXCR1, SIRPB1, VIPR1, TNFRSF10C, TREM1, HRH2, ZFYVE26, CA5BP1, PRKD2,
STAT6, NFAM1, NPIPA7, STXBP2, CDC42SE1, TLR4, ATG2A, DPEP2, IL6R, EVI2B, ARHGAP4, SIGLEC5, THEMIS2, TYK2, PHOSPHO1, NLRP8, RIPOR2, MGRN1, AL354822.1, SLC25A28, C5AR1, PPP1R9B, NACA2, LLNLF-173C4.2, AP5B1,
GNAI2, FKBP8, SIRPB2, CXCR2, PLCB2, DEPDC5, GPRIN3, PRMT2IP, MBD6, CHCHD10, BCRP3, FPR2, PHC2, BRD1, RPSAP39, PLEKHO2, PTPRJ, BLOC1S4, CPPED1, VNN2, XPO6, HLA-C, CFP, RPL31P12
